Organism: Danio rerio
Source: FishEnrichr library GO Biological Process 2018
Set type: genes annotated to a Gene Ontology biological process

Genes (14):
- gpkow (G-patch domain and KOW motifs)
- lsm3 (LSM3 homolog, U6 small nuclear RNA and mRNA degradation associated)
- lsm5 (LSM5 homolog, U6 small nuclear RNA and mRNA degradation associated)
- lsm6 (LSM6 homolog, U6 small nuclear RNA and mRNA degradation associated)
- mettl14 (methyltransferase 14, N6-adenosine-methyltransferase non-catalytic subunit)
- prpf31 (PRP31 pre-mRNA processing factor 31 homolog (yeast))
- rbm41 (RNA binding motif protein 41)
- rbpms2b (RNA binding protein, mRNA processing factor 2b)
- rnpc3 (RNA-binding region (RNP1, RRM) containing 3)
- sf3b2 (splicing factor 3b, subunit 2)
- sf3b3 (splicing factor 3b, subunit 3)
- sf3b5 (splicing factor 3b, subunit 5)
- sf3b6 (splicing factor 3b, subunit 6)
- zrsr2 (zinc finger (CCCH type), RNA-binding motif and serine/arginine rich 2)

Gene list: rbpms2a
